Thrombocytopenia, Anemia, and Myelofibrosis
Homo sapiens, Rat Genome Database disease ontology annotations

Identifier: DOID:9002422
Synonyms: MPIG6B-RELATED CONDITION; THAMY
Parent terms: is a thrombocytopenia; is a anemia; is a Familial Myelofibrosis
Evidence codes: IAGP association of genotype and phenotype

Genes annotated directly (1):
- MPIG6B (megakaryocyte and platelet inhibitory receptor G6b): IAGP from ClinVar; IAGP from OMIM; IAGP from ClinVar PMID:25741868; 1 more
